hsa-miR-3142
Homo sapiens, DIANA-TarBase v9

Targets supported by HITS-CLIP (1):
- GSTP1 (glutathione S-transferase pi 1)
